Term: throat
Species: Homo sapiens
Database: TISSUES (Jensen lab), knowledge channel; confidence from 1 to 5
Description: 1: The part of the neck in front of the spinal column. 2: The passage through the neck to the stomach and lungs.
Identifier: BTO:0000828
Parent terms: part of neck
Child terms with annotated genes: parathyroid gland (8); thyroid gland (152)
Aspect: BrendaTissueOBO

Genes annotated directly: confidence 4, UniProtKB-RC (152):
SLC35B2, OXGR1, GHDC, FLNB, RNF20, STATH, RANBP17, PELI3, MUC1, EDEM2, TMEM43, BMP2K, ZCCHC24, AMY1C, RNF213, HTN3, TPO, ZNF619, SYS1, STOML1, ST6GALNAC6, SYNE3, CASR, ELP3, CDK13,
ADRB2, PPP1R8, AMY1A, SASH1, KCNJ16, TSHR, S100A13, TRIM33, COMMD5, MTHFSD, KIDINS220, SLC5A5, SAA2, DHDDS, TRIM56, ZNF750, MYH14, SCGB2A1, MTHFD2, TRIM24, UBE2Z, ADPRS, BPIFA2, SLC6A6, CCDC6,
XRCC5, LMOD1, NELFCD, CC2D2A, DUOXA1, FDCSP, PRH2, TG, SCGB1D1, PDE8B, DTX2, MYADM, NKX2-1, RPS6KA1, MYOF, CST4, CST2, CTSC, AKAP5, ZGPAT, KLHL12, SLC26A4, SNX11, SLC25A16, KDM8,
ZMAT4, ZNF407, MARK4, ZNF665, NUDT14, LARP1B, ACOT11, ADCY6, SIGMAR1, CACNA2D2, CALCOCO1, ELMO3, KAT7, KIF9, DUOX1, DUOX2, SPACA9, DUS3L, ZNF385A, PKIG, SAA1, TRIM34, TTLL3, HHIPL2, GDPD5,
PYROXD2, TMX2, FOSB, IYD, PRMT5, SCN9A, SYDE2, LACRT, KLHL27, PRUNE1, MRAP, GJB6, NAA40, LHCGR, TMEM234, SNX15, RNF14, PRXL2B, PARP10, PRH1, EIF4E2, ITPKC, PRKRIP1, ATG13, ARHGEF12,
DUOXA2, GPR82, DEPTOR, GFRA4, SLC39A1, HSD17B12, ARRB2, AKAP13, MUM1, PYCR3, MICAL2, RETSAT, TMT1A, CAPS, MS4A7, SLC25A10, VPS29, ZNF525, NOSTRIN, TKFC, AMY1B, RUSF1, PKMYT1, PNPO, XPO6,
C16orf89, GOLGA5
